Organism: Homo sapiens
Source: HGNC gene groups

Members (4):
TOX, TOX2, TOX4, TOX3

Gene group: thymocyte selection associated high mobility group box family (TOX)
References: PMID:12697058, PMID:35485425.
Identifier: HGNC group 2151
